Cervical High Grade Squamous Intraepithelial Lesion
Homo sapiens, Harmonizome dataset DisGeNET Gene-Disease Associations

Link: https://www.disgenet.org/browser/0/1/0/C1512433
Set type: disease
Association: gene-disease associations curated from genetic association studies
Measurement: genetic association by data aggregation from genome-wide association and other genetic association studies

Genes (35):
- MPO (myeloperoxidase)
- NXF1 (nuclear RNA export factor 1)
- TP63 (tumor protein p63)
- MAL (mal, T cell differentiation protein (MAL blood group))
- MCM7 (minichromosome maintenance complex component 7)
- USO1 (USO1 vesicle transport factor)
- TMPRSS13 (transmembrane serine protease 13)
- SEC14L2 (SEC14 like lipid binding 2)
- FLNB (filamin B)
- VEGFA (vascular endothelial growth factor A)
- LMLN (leishmanolysin like peptidase)
- IL10 (interleukin 10)
- NME1 (NME/NM23 nucleoside diphosphate kinase 1)
- STS (steroid sulfatase)
- CPVL (carboxypeptidase vitellogenic like)
- NCK1 (NCK adaptor protein 1)
- ENPEP (glutamyl aminopeptidase)
- MSMB (microseminoprotein beta)
- CYP2D6 (cytochrome P450 family 2 subfamily D member 6 (gene/pseudogene))
- MST1 (macrophage stimulating 1)
- VHLL (VHL like)
- PTGS2 (prostaglandin-endoperoxide synthase 2)
- CADM1 (cell adhesion molecule 1)
- LAMB2 (laminin subunit beta 2)
- GSTT1 (glutathione S-transferase theta 1)
- TP53 (tumor protein p53)
- CDKN2A (cyclin dependent kinase inhibitor 2A)
- IL1A (interleukin 1 alpha)
- AR (androgen receptor)
- MCM2 (minichromosome maintenance complex component 2)
- PDXP (pyridoxal phosphatase)
- PYCARD (PYD and CARD domain containing)
- CDKN1B (cyclin dependent kinase inhibitor 1B)
- IBSP (integrin binding sialoprotein)
- FHIT (fragile histidine triad diadenosine triphosphatase)
